GO term: metal-dependent deubiquitinase activity
Species: Homo sapiens
Database: Gene Ontology annotations
Description: An metal-dependent isopeptidase activity that cleaves ubiquitin from a target protein to which it is conjugated.
Identifier: GO:0140492
Synonyms: metal-dependent ubiquitin-like hydrolase activity; metal-dependent ubiquitinyl-like hydrolase activity
Parent terms: is a metallopeptidase activity; is a deubiquitinase activity
Aspect: molecular function
Evidence codes: IBA biological aspect of ancestor; IDA direct assay; IEA electronic annotation; IKR key residues; IMP mutant phenotype; TAS traceable author statement

Genes annotated directly (9):
- MYSM1 (Myb like, SWIRM and MPN domains 1): enables, IDA PMID:17707232; IEA
- MPND (MPN domain containing): enables, IBA; IEA
- COPS5 (COP9 signalosome subunit 5): enables, IDA PMID:19246649; IBA; IEA
- EIF3F (eukaryotic translation initiation factor 3 subunit F): enables, IDA PMID:21124883; IBA
- BRCC3 (BRCA1/BRCA2-containing complex subunit 3): enables, IMP PMID:19261746; IBA; IEA
- STAMBP (STAM binding protein): enables, IEA
- PSMD14 (proteasome 26S subunit, non-ATPase 14): enables, TAS PMID:19214193; IMP PMID:22909820; IBA; IEA
- STAMBPL1 (STAM binding protein like 1): enables, IEA
- EIF3H (eukaryotic translation initiation factor 3 subunit H): enables, IDA PMID:32269044; IBA; IEA

Shown not to apply (3):
- COPS6 (COP9 signalosome subunit 6): enables, IKR PMID:17559875
- PRPF8 (pre-mRNA processing factor 8): enables, IKR PMID:17559875
- PSMD7 (proteasome 26S subunit, non-ATPase 7): enables, IKR PMID:17559875
